# microtubule binding

Organism: Arabidopsis thaliana
Source: Gene Ontology annotations
Aspect: molecular function
Evidence codes: IBA biological aspect of ancestor; IDA direct assay; IEA electronic annotation; IMP mutant phenotype; ISS sequence or structural similarity

Binding to a microtubule, a filament composed of tubulin monomers.

Genes annotated directly (52):
- AT1G61000 (kinetochore protein): enables, ISS
- ATK2 (kinesin 2): enables, IDA PMID:8616235; IEA; IBA
- MAP65-1 (microtubule-associated proteins 65-1): enables, IDA PMID:15557096; IDA PMID:15908607; IDA PMID:19060108; IEA; 1 more
- AT1G48280 (hydroxyproline-rich glycoprotein family protein): enables, IDA PMID:31198941
- NodGS (nodulin/glutamine synthase-like protein): enables, IDA PMID:21533644
- AT3G53320 (mediator of RNA polymerase II transcription subunit-like protein): enables, IDA PMID:28148225; IEA
- AT4G03260 (Outer arm dynein light chain 1 protein): enables, IMP PMID:28011693
- AT1G45688 (uncharacterized protein): enables, IDA PMID:26343580
- AT1G23790 (dicer-like protein (DUF936)): enables, IDA PMID:29133465
- AT2G31920 (elongation factor 1-delta, putative (DUF936)): enables, IDA PMID:29133465
- MOR1 (ARM repeat superfamily protein): enables, IDA PMID:12198497; IBA
- PCAP1 (plasma-membrane associated cation-binding protein 1): enables, IDA PMID:22209764
- ATK4 (kinesin 4): enables, IDA PMID:10196470; IEA; IBA
- MRH2 (Armadillo/beta-catenin repeat family protein / kinesin motor family protein): enables, IDA PMID:17957256; IEA; IBA
- AT1G08760 (GPI-anchored adhesin-like protein, putative (DUF936)): enables, IDA PMID:29133465
- AT1G19835 (filament-like protein (DUF869)): enables, IDA PMID:27768706
- MAP70-1 (microtubule-associated proteins 70-1): enables, IDA PMID:15860013; IEA; IBA
- AT3G54630 (kinetochore protein): enables, ISS
- ATMAP65-6 (Microtubule associated protein (MAP65/ASE1) family protein): enables, IDA PMID:15908607; IEA; IBA
- ATK3 (kinesin 3): enables, IDA PMID:8075402; IEA; IBA
- TPX2: enables, IDA PMID:18941054; IBA
- MAP18 (microtubule-associated protein 18): enables, IDA PMID:17337629
- EB1a (microtubule end binding protein EB1A): enables, IDA PMID:14557818; IEA
- AT2G35880 (TPX2 (targeting protein for Xklp2) protein family): enables, IDA PMID:33730147; IEA
- ZWI (kinesin-like calmodulin-binding protein (ZWICHEL)): enables, IDA PMID:14688294; IDA PMID:26287478; IEA; IBA
- KAC2 (kinesin like protein for actin based chloroplast movement 2): enables, IDA PMID:15247388; IEA; IBA
- PLE (Microtubule associated protein (MAP65/ASE1) family protein): enables, IDA PMID:19060108; IEA; IBA
- EB1C (end binding protein 1C): enables, IEA; ISS PMID:14557818
- AT5G10650 (RING/U-box superfamily protein): enables, IDA PMID:32314432
- AT4G13370 (serine/arginine repetitive matrix protein, putative (DUF936)): enables, IDA PMID:29133465
- AT3G23090 (TPX2 (targeting protein for Xklp2) protein family): enables, IDA PMID:23653471; IEA; IBA
- MAP65-5 (microtubule-associated protein 65-5): enables, IDA PMID:19060108; IEA; IBA
- AT4G14330 (P-loop containing nucleoside triphosphate hydrolases superfamily protein): enables, IDA PMID:11701879; IEA; IBA
- AFH14 (Formin Homology 14): enables, IDA PMID:20709814; IBA
- TTL3 (tetratricopetide-repeat thioredoxin-like 3): enables, IDA PMID:36383676
- IQD1 (IQ-domain 1): enables, IDA PMID:23204523; IBA
- KAC1 (kinesin like protein for actin based chloroplast movement 1): enables, IDA PMID:15247388; IEA; IBA
- AT1G07120 (CHUP1-like protein): enables, IDA PMID:31198941
- TCTP (translationally controlled tumor protein): enables, IDA PMID:22610367
- AT5G18700 (kinase family with ARM repeat domain-containing protein): enables, IDA PMID:19268593; IEA
- EDE1 (ENDOSPERM DEFECTIVE protein (DUF566)): enables, IDA PMID:19151224; IBA
- AT3G19610 (hypothetical protein (DUF936)): enables, IDA PMID:29133465
- LNG2 (longifolia2): enables, IDA PMID:22286137; IBA
- AT4G18570 (Tetratricopeptide repeat (TPR)-like superfamily protein): enables, IDA PMID:31198941; IDA PMID:35975703
- RIP2 (ROP interactive partner 3): enables, IDA PMID:36314989
- AT4G32330 (TPX2 (targeting protein for Xklp2) protein family): enables, IDA PMID:26134166; IEA; IBA
- AT3G01015 (TPX2 (targeting protein for Xklp2) protein family): enables, IDA PMID:29167353; IBA
- TOR1 (ARM repeat superfamily protein): enables, IDA PMID:15324671; IEA; IBA
- AT2G37070 (TRIO/F-actin-binding protein): enables, IDA PMID:28148225; IEA; IBA
- AT3G09980 (ankyrin repeat 30A-like protein (DUF662)): enables, IDA PMID:24586161
- CSI1 (binding protein): enables, IDA PMID:22190487; IDA PMID:22427339; IDA PMID:22751327; IEA
- AT3G60660 (spindle/kinetochore-associated-like protein): enables, IEA; ISS; IBA

Genes annotated directly: enables, IBA (67):
- IQD14 (IQ-domain 14)
- QWRF2 (QWRF motif protein (DUF566))
- iqd8 (IQ-domain 8)
- AT5G37478 (TPX2 (targeting protein for Xklp2) protein family)
- LNG1 (longifolia1)
- CLASP (CLIP-associated protein)
- IQD24 (IQ-domain 24)
- IQD25 (IQ-domain 25)
- QWRF3 (QWRF motif protein (DUF566))
- AT2G20616 (QWRF motif protein (DUF566))
- AT5G15510 (TPX2 (targeting protein for Xklp2) protein family)
- DL1D (DYNAMIN-like 1D)
- IQD28 (IQ-domain 28)
- AT1G76705 (calmodulin binding protein)
- IQD5 (IQ-domain 5)
- ADL6 (dynamin-like protein 6)
- IQD7 (IQ-domain 7)
- DL1C (DYNAMIN-like 1C)
- SCO3 (SNOWY COTYLEDON protein (DUF566))
- AUG6 (HAUS augmin-like complex subunit)
- IQD22 (IQ-domain 22)
- iqd21 (IQ-domain 21)
- AT1G61780 (postsynaptic protein-like protein)
- IQD30 (IQ-domain 30)
- QWRF7 (QWRF motif protein (DUF566))
- IQD16 (IQ-domain 16)
- IQD10 (IQ-domain 10)
- IQD18 (IQ-domain 18)
- QWRF6 (QWRF motif protein (DUF566))
- AT5G07170 (Cell cycle regulated microtubule associated protein)
- DRP3B (dynamin related protein)
- iqd15 (IQ-domain 15)
- DRP5A (Dynamin related protein 5A)
- IQD29 (IQ-domain 29)
- DRP4C (Dynamin related protein 4C)
- QWRF4 (QWRF motif protein (DUF566))
- DRP3A (dynamin-related protein 3A)
- QWRF8 (QWRF motif protein (DUF566))
- IQD13 (IQ-domain 13)
- ARC5 (P-loop containing nucleoside triphosphate hydrolases superfamily protein)
- Iqd4 (IQ-domain 4)
- IQD31 (IQ-domain 31)
- DL1 (dynamin-like protein)
- QWRF9 (QWRF motif protein (DUF566))
- IQD27 (IQ-domain 27)
- DL1B (DYNAMIN-like 1B)
- AT5G44270 (TPX2 (targeting protein for Xklp2) protein family)
- AT4G15830 (ARM repeat superfamily protein)
- IQD11 (IQ-domain 11)
- iqd17 (IQ-domain 17)
- EDA34 (Calcium-binding EF-hand family protein)
- AT5G14790 (ARM repeat superfamily protein)
- DL1E (DYNAMIN-like 1E)
- IQD19 (IQ-domain 19)
- IQD26 (IQ-domain 26)
- AT3G01450 (ARM repeat superfamily protein)
- iqd9 (IQ-domain 9)
- iqd2 (IQ-domain 2)
- IQD12 (IQ-domain 12)
- IQD20 (IQ-domain 20)
- IQD6 (IQ-domain 6)
- DL3 (dynamin-like 3)
- AT3G18530 (ARM repeat superfamily protein)
- IQD23 (IQ-domain 23)
- IQD3 (IQ-domain 3)
- iqd33 (IQ-domain 33)
- iqd32 (IQ-domain 32)

Genes annotated directly: enables, IEA; IBA (49):
- AT1G73860 (P-loop containing nucleoside triphosphate hydrolases superfamily protein)
- AT1G72250 (Di-glucose binding protein with Kinesin motor domain-containing protein)
- KINESIN-12B (phragmoplast-associated kinesin-related protein)
- AT1G55550 (P-loop containing nucleoside triphosphate hydrolases superfamily protein)
- AT1G09170 (P-loop nucleoside triphosphate hydrolases superfamily protein with CH (Calponin Homology) domain-containing protein)
- WVD2 (TPX2 (targeting protein for Xklp2) protein family)
- MAP65-7 (microtubule-associated protein 65-7)
- ATK1 (kinesin 1)
- AT2G24970 (spindle/kinetochore-associated protein)
- MAP70-2 (microtubule-associated proteins 70-2)
- AT1G63640 (P-loop nucleoside triphosphate hydrolases superfamily protein with CH (Calponin Homology) domain-containing protein)
- AT5G27550 (P-loop containing nucleoside triphosphate hydrolases superfamily protein)
- AT1G50890 (ARM repeat superfamily protein)
- MAP70-4 (microtubule-associated proteins 70-4)
- AT2G25480 (TPX2 (targeting protein for Xklp2) protein family)
- AT1G27210 (ARM repeat superfamily protein)
- AT2G22610 (Di-glucose binding protein with Kinesin motor domain-containing protein)
- KP1 (kinesin-like protein 1)
- MAP65-4 (microtubule-associated protein 65-4)
- PAKRP1 (phragmoplast-associated kinesin-related protein 1)
- AT3G63480 (ATP binding microtubule motor family protein)
- ARK3 (armadillo repeat kinesin 3)
- AT4G39050 (Kinesin motor family protein)
- MAP70-3 (microtubule-associated proteins 70-3)
- AT5G27950 (P-loop containing nucleoside triphosphate hydrolases superfamily protein)
- AT3G10310 (P-loop nucleoside triphosphate hydrolases superfamily protein with CH (Calponin Homology) domain-containing protein)
- AT5G41310 (P-loop nucleoside triphosphate hydrolases superfamily protein with CH (Calponin Homology) domain-containing protein)
- AT3G49650 (P-loop containing nucleoside triphosphate hydrolases superfamily protein)
- AT1G21730 (P-loop containing nucleoside triphosphate hydrolases superfamily protein)
- AT3G12020 (P-loop containing nucleoside triphosphate hydrolases superfamily protein)
- AT1G18550 (ATP binding microtubule motor family protein)
- AT5G02370 (ATP binding microtubule motor family protein)
- WDL1 (WVD2-like 1)
- MAP65-2 (microtubule-associated protein 65-2)
- MAP65-8 (microtubule-associated protein 65-8)
- AT5G06670 (P-loop containing nucleoside triphosphate hydrolases superfamily protein)
- AT1G54460 (TPX2 (targeting protein for Xklp2) protein family)
- ARK2 (armadillo repeat kinesin 2)
- AT1G20060 (ATP binding microtubule motor family protein)
- ATK5 (kinesin 5)
- AT5G23910 (ATP binding microtubule motor family protein)
- AT2G07170 (ARM repeat superfamily protein)
- AT1G59850 (ARM repeat superfamily protein)
- MAP65-9 (microtubule-associated protein 65-9)
- AT3G20150 (Kinesin motor family protein)
- AT1G18410 (P-loop containing nucleoside triphosphate hydrolases superfamily protein)
- AT2G21380 (Kinesin motor family protein)
- AT2G47500 (P-loop nucleoside triphosphate hydrolases superfamily protein with CH (Calponin Homology) domain-containing protein)
- AT5G62580 (ARM repeat superfamily protein)

Genes annotated directly: enables, IEA (39):
AT1G11160, AT1G33940, AT1G44120, AT1G54385, AT1G77460, AT2G21300, AT2G28620, AT2G36200, AT2G37420, AT2G38890, AT3G03970, AT3G10180, AT3G16060, AT3G44050, AT3G45850, AT3G51150, AT3G55860, AT4G24170, AT4G38950, AT5G08390, AT5G23430, AT5G42490, AT5G60150, AT5G60930, AT5G66310,
ATN, DWA3, EB1B, ERH3, FRA1, HIK, KICP-02, KINESIN-13A, MAP70-5, MPB2C, POK1, POK2, TES, ZCF125

Shown not to apply (1):
- PFD6 (prefoldin 6): enables, IDA PMID:19004800

Further genes annotated to more specific terms (9):
- AUG4 (HAUS augmin-like complex subunit)
- SPC98 (spindle pole body component 98)
- GCP4 (GAMMA-TUBULIN COMPLEX PROTEIN 4)
- EMB2804 (tubulin folding cofactor B)
- AUG7 (nuclear matrix protein)
- AT5G17410 (Spc97 / Spc98 family of spindle pole body (SBP) component)
- AT1G20570 (Spc97 / Spc98 family of spindle pole body (SBP) component)
- AT3G43610 (Spc97 / Spc98 family of spindle pole body (SBP) component)
- AUG5 (HAUS augmin-like complex subunit)

Identifier: GO:0008017
Parent terms: is a tubulin binding
Child terms with annotated genes: microtubule plus-end binding (6); microtubule minus-end binding (9)
